Organism: Homo sapiens
Source: miEAA, miRPathDB GO Molecular function mature

microRNAs (2):
- hsa-miR-214-3p
- hsa-miR-218-5p

microRNA set: semaphorin receptor binding
